Set: leukemia, acute myeloid
Species: Homo sapiens
Database: Harmonizome dataset OMIM Gene-Disease Associations
Link: http://www.omim.org/entry/601626
Set type: phenotype
Association: gene-phenotype associations by literature evidence for phenotype-causing gene mutations
Measurement: association by literature curation

Genes (13):
- MLF1 (myeloid leukemia factor 1)
- RUNX1 (RUNX family transcription factor 1)
- NPM1 (nucleophosmin 1)
- NUP214 (nucleoporin 214)
- KIT (KIT proto-oncogene, receptor tyrosine kinase)
- NSD3 (nuclear receptor binding SET domain protein 3)
- LPP (LIM domain containing preferred translocation partner in lipoma)
- ARHGEF12 (Rho guanine nucleotide exchange factor 12)
- NSD1 (nuclear receptor binding SET domain protein 1)
- MLLT10 (MLLT10 histone lysine methyltransferase DOT1L cofactor)
- SH3GL1 (SH3 domain containing GRB2 like 1, endophilin A2)
- PICALM (phosphatidylinositol binding clathrin assembly protein)
- FLT3 (fms related receptor tyrosine kinase 3)
